Set: dihydropyrimidine dehydrogenase deficiency
Species: Homo sapiens
Database: Harmonizome dataset DISEASES Text-mining Gene-Disease Association Evidence Scores
Description: A purine-pyrimidine metabolic disorder that is an autosomal recessive metabolic disorder in which there is absent or significantly decreased activity of dihydropyrimidine dehydrogenase, an enzyme involved in the metabolism of uracil and thymine. (Human Disease Ontology, DOID_14218)
Set type: disease
Association: gene-disease associations from automated text-mining of biomedical literature
Measurement: association by text-mining

Genes (27):
DPYD, DPYS, ADSL, UGT1A6, UGT1A1, PLPPR4, GPSM2, XDH, APRT, SULT2B1, CHIT1, TPMT, RRM1, EML4, KLF4, MITF, NT5E, EZH2, TYMP, NRAS, VAV3, DLG1, KRAS, HRAS, HLA-DOB,
G6PD, COL11A1
